# PMC10750291__F5

Organism: Homo sapiens
Source: Harmonizome dataset PFOCR Pathway Figure Associations 2024
Set type: pathway
Association: protein-pathway associations extracted from figures in published literature
Measurement: association by literature curation

Biological mechanism and emerging therapeutic interventions of liver aging (Pathway Figure Optical Character Recognition, )

Genes (24):
- AIP (AHR interacting HSP90 co-chaperone)
- TLR9 (toll like receptor 9)
- CAD (carbamoyl-phosphate synthetase 2, aspartate transcarbamylase, and dihydroorotase)
- NEB (nebulin)
- TOLLIP (toll interacting protein)
- PDC (phosducin)
- CD40 (CD40 molecule)
- CD14 (CD14 molecule)
- MKKS (MKKS centrosomal shuttling protein)
- DAXX (death domain associated protein)
- CD80 (CD80 molecule)
- FADD (Fas associated via death domain)
- TLR2 (toll like receptor 2)
- IRF3 (interferon regulatory factor 3)
- IRF5 (interferon regulatory factor 5)
- IRAK4 (interleukin 1 receptor associated kinase 4)
- ATF4 (activating transcription factor 4)
- AR (androgen receptor)
- LBP (lipopolysaccharide binding protein)
- TRAF6 (TNF receptor associated factor 6)
- TIRAP (TIR domain containing adaptor protein)
- MYD88 (MYD88 innate immune signal transduction adaptor)
- TRAF3 (TNF receptor associated factor 3)
- CTSK (cathepsin K)

Study: PMC10750291
Link: https://pfocr.wikipathways.org/figures/PMC10750291__F5.html
